Transcription factor: KLF5 (KLF transcription factor 5)
Species: Homo sapiens
Database: ChEA3 tissue library, colon
Content: genes co-expressed with the factor in samples of this tissue

Co-expressed genes (300):
ENTPD5 NIPAL1 CA12 ERBB3 ANKS4B NR3C2 UGDH LRRC19 WASL NXPE1 PIP5K1B GATA6 LIMA1 BCAS1 NGEF GPR160 SEMA6A TMC4 NHSL1 RBM47 SUCLG2 ADH1C PGCKA1 PKP2 LRRC31
PDCD6IP GPR39 BCL2L14 GNG12 SCP2 TTC38 STYK1 HNF1B CKMT1B CDC50B CRYL1 FMO5 SMAP1 GRHL2 SLC41A2 MOGAT2 NXPE4 VDR MTM1 ITM2C FAR2 NDUFA10 COXFA4L3 TMEM45B FUT6
DHRS11 CASP6 KIF16B ISX ZBTB7C PLEKHA7 LGR4 INAVA DSC2 ZNRF2 VIL1 CCDC68 RFFL PRR15 RHOU CMBL VWA5A ALAD CBLC ACADM TDRD7 PRSS8 CEBPG SCAMP2 USP30
CPT2 MKRN1 ZBTB7A PRR15L PROM1 AP3S2 C9orf152 PPFIBP2 ADH6 DDC ANO7 MARCKS A1CF FCGRT C1orf226 ADTRP GIPC2 TRIM3 CARMIL1 SATB2 SQOR CAPN13 GPD1L FAM3D HEPACAM2
CASZ1 FAM162A TMEM164 IMPA1 PLPP6 RP11-255H23.2 B3GNT3 TSPAN1 NSUN7 AHCYL2 POU2AF3 MGST1 SOWAHB PPARGC1A CDH17 TRIM14 ABHD17C CES2 TTLL6 SELENBP1 SIPA1L3 SMIM15 DQX1 RHPN2 ATOH1
STAM2 PROM2 B3GNT6 ALDH2 SUCLG1 FUT2 FHIP1B VAV3 SIDT1 MAOA GPR35 ABO AGR3 ACO2 PDLIM1 ZFAND6 ARFIP1 PKIB BTBD3 TAOK3 CALML4 AK3 GPR15LG PPCS TTC39A
PDCD4 SGK2 CDH1 SMIM14 RAB2A PRKAB1 TMEM9B HOXA3 ZG16 CAST NUDT16L2P CEACAM7 SLC37A1 KLC4 GCNT3 MTMR11 LAMTOR3 TMEM125 FXYD3 NOSTRIN ETFDH OSBPL2 SLC35A3 HNF4A PIGR
ASL KMT5B ETHE1 ILDR1 OGDH FGD4 FUT3 TMEM98 MAP7 CES3 GRTP1 TC2N IL17RE ALDH3A2 NUDT12 ESRP2 SIRAL1 RETREG1 SSH3 RHBDL2 PRR13 TPD52 DOK4 TDP2 BMP5
SH3RF2 ZFP3 SNORC PRSS3 SLC39A11 CLCA1 ABHD11 SH3BGRL2 PKN2 CWH43 XK SNX4 TMPRSS4 SPMIP4 PRR5L CRB3 VPS4B PHGR1 C1orf210 SNX7 ACOT8 PTGDR TM9SF2 DIP2C-AS1 COX5B
AKAP7 NAPEPLD TMEM171 NXPE2 TJP3 DOP1A MAP2K6 ATP23 MMP28 MS4A12 HNMT CTNND1 SRI MANSC1 PLS1 SH3YL1 ATP8B1 ARF3 SLC51B NR5A2 B3GNT8 CNNM4 EDIL3 GUCY2C TTC22
ECHDC1 RNPC3 SLC4A4 DLG3 LURAP1L TMBIM4 RNF5 GALNT4 USP53 ARHGAP44 TMEM72 CAAP1 POF1B FZD5 CHP2 CXCL14 SEMA6D AIFM3 CLRN3 PLEKHA6 NEU4 IL10RB COA3 TOX3 MGLL
B4GALNT2 C6orf136 TMEM183A BPNT1 SPHK2 EPS8L3 SLC44A4 TJP2 GAL3ST2 UNC13B SPAG1 HSBP1L1 CCNT2 CCL15-CCL14 PNRC2 BCL10 COG1 ATP9A ACSL5 PLPBP ABHD14B AOC1 GSS KRT8 PARP4
